megaconial type congenital muscular dystrophy
Homo sapiens, GenCC gene-disease validity submissions

Identifier: MONDO:0011246

Genes (1):
- CHKB (choline kinase beta): strong (autosomal recessive, Labcorp Genetics (formerly Invitae)) PMID:21665002 PMID:23692895; supportive (autosomal recessive, Orphanet) PMID:21665002 PMID:22782513
